LYVE1
Homo sapiens, miEAA, miRTarBase mature

microRNAs (16):
- hsa-miR-124-3p
- hsa-miR-3157-5p
- hsa-miR-3194-5p
- hsa-miR-340-5p
- hsa-miR-34a-3p
- hsa-miR-3667-3p
- hsa-miR-4690-3p
- hsa-miR-4691-3p
- hsa-miR-503-3p
- hsa-miR-551b-5p
- hsa-miR-5685
- hsa-miR-587
- hsa-miR-6734-3p
- hsa-miR-6858-3p
- hsa-miR-6861-5p
- hsa-miR-6868-3p
